SAP complex (Sin3-associated protein complex)
Homo sapiens, Harmonizome dataset CORUM Protein Complexes

Link: http://mips.helmholtz-muenchen.de/genre/proj/corum/complexdetails.html?id=591
Set type: protein complex
Association: protein-protein complex associations from curated complexes
Measurement: association by literature curation

Genes (9):
ARID4B, HDAC1, HDAC2, RBBP4, RBBP7, SAP130, SAP30, SIN3A, SUDS3
